# Seizure, Febrile, Complex

Organism: Homo sapiens
Source: DisGeNET, all sources
Class: Disease or Syndrome

Score 0.3 or more (7):
- SCN1A (sodium voltage-gated channel alpha subunit 1)
- GABRG2 (gamma-aminobutyric acid type A receptor subunit gamma2)
- IMPA2 (inositol monophosphatase 2)
- SCN1B (sodium voltage-gated channel beta subunit 1)
- SCN2A (sodium voltage-gated channel alpha subunit 2)
- ANO3 (anoctamin 3)
- STX1B (syntaxin 1B)

Score 0.1 to 0.3 (2):
- COG4 (component of oligomeric golgi complex 4)
- PCDH19 (protocadherin 19)

Score below 0.1, mostly text-mined (10):
- IL1B (interleukin 1 beta)
- IL6 (interleukin 6)
- GZMA (granzyme A)
- GZMB (granzyme B)
- IFNG (interferon gamma)
- IL1RN (interleukin 1 receptor antagonist)
- IL4 (interleukin 4)
- CXCL8 (C-X-C motif chemokine ligand 8)
- IL10 (interleukin 10)
- TNF (tumor necrosis factor)

UMLS: C0751057
